Organism: Homo sapiens
Source: Harmonizome dataset HMDB Metabolites of Enzymes
Set type: metabolite
Association: protein-metabolite associations by manual literature curation
Measurement: association by literature curation

Genes (34):
APOA1, APOA4, APOA5, APOB, APOC3, APOE, CD36, CEL, CES1, CETP, CPT1A, CPT1B, CPT2, DGAT1, DGAT2, LIPA, LIPC, LIPE, LIPF, LIPG, LPL, MGLL, MOGAT1, MOGAT2, MOGAT3,
MTTP, P4HB, PLB1, PNLIP, PNLIPRP1, PNLIPRP2, PNPLA3, PNPLA4, SLC27A1

Gene list: TG(22:0/22:1(13Z)/22:1(13Z))
Link: http://www.hmdb.ca/metabolites/HMDB46589
